Organism: Homo sapiens
Source: Harmonizome dataset GeneRIF Biological Term Annotations
Set type: biological term
Association: gene-biological term associations from literature-supported statements describing functions of genes
Measurement: association by literature curation

Genes (10):
XPO5, AMH, NR5A1, MT-ATP6, FMR1, POLG, AGT, SERPINE1, AMHR2, NOBOX

Set: poi
